Organism: Dictyostelium discoideum
Source: Gene Ontology annotations
Aspect: cellular component
Evidence codes: IBA biological aspect of ancestor; IEA electronic annotation; ISS sequence or structural similarity

Genes annotated directly (2):
- mnd1 (meiotic nuclear division protein 1): located in, ISS
- DDB_G0288725 (hypothetical protein): is active in, IBA | located in, IEA

Genes annotated directly: is active in, IBA (6):
- DDB_G0273611 (hypothetical protein)
- rad50 (DNA recombination/repair protein)
- DDB_G0293300 (hypothetical protein)
- hop2 (hypothetical protein)
- DDB_G0273139 (hypothetical protein)
- DDB_G0274195 (hypothetical protein)

Further genes annotated to more specific terms (4):
rad1 rad9 DDB_G0269498 hus1

GO term: condensed nuclear chromosome
A highly compacted molecule of DNA and associated proteins resulting in a cytologically distinct nuclear chromosome.
Identifier: GO:0000794
Parent terms: is a nuclear chromosome; is a condensed chromosome
Child terms with annotated genes: checkpoint clamp complex (3); synaptonemal structure (1)
